GO term: biotinidase activity
Species: Drosophila melanogaster
Database: Gene Ontology annotations
Description: Catalysis of the reaction: biotin amide + H2O = biotin + NH3.
Identifier: GO:0047708
Parent terms: is a hydrolase activity, acting on carbon-nitrogen (but not peptide) bonds, in linear amides
Aspect: molecular function
Evidence codes: IBA biological aspect of ancestor; IEA electronic annotation; IMP mutant phenotype

Genes annotated directly (1):
- Btnd (Biotinidase): enables, IMP PMID:17056793; IEA; IBA
